# PURG (purine rich element binding protein G)

Organism: Homo sapiens
Source: ChEA3 tissue library, muscle
Content: genes co-expressed with the factor in samples of this tissue

Co-expressed genes (299):
SALL2, USP51, WASF1, PTPRD, MACROH2A2, ZC4H2, WLS, SPMIP4, MEX3A, DLG3, SMO, FGD1, MID1, ZNF711, BEX4, SEPTIN8, ROR2, TSPAN6, NLGN3, SPPL3, TGIF2, SMARCA1, PHC1, VANGL2, SOX12,
HSD17B14, H3-3A, EFHC2, ITM2C, ASXL3, SYNGAP1, CDC14B, YWHAZ, FAM169A, DOK6, WEE1, CXXC4, JADE3, CLTRN, QPRT, TMEM98, NIPSNAP1, DNAJC6, ADGRL1, ETNK2, HOOK1, SMARCE1, LRCH2, BEX3, IGF2BP1,
ARL5B, IGSF3, FZD2, HIC2, SDC3, TRIM24, NINL, DCAF7, TOX, MARCKSL1, ZCCHC3, PRCP, HMGB3, NUDT10, ARHGAP42, CTTNBP2, MATCAP2, CRISPLD1, PBX3, RYBP, LRATD2, SSBP3, GRIP1, ZNF391, RASL11B,
SPIN4, SEPTIN3, HMGN1, ZMYM3, RND2, NOL4L, SINHCAF, CTPS2, CIMAP3, MYEF2, ISYNA1, SH3GL3, RMI2, PRDM6, LRFN1, GPR161, TUB, AKIRIN1, MIR1915HG, NSUN7, SRC, STK26, RPL5, ZNF521, FANCF,
ZNF618, SPINT2, NYNRIN, CERS4, SOX4, KCNMB4, ARMCX6, POGK, CXADR, PCDH7, CLGN, NDN, PCGF2, HNRNPA0, ZNF702P, LSAMP, PHF13, TMEM51, RTL8B, NONO, SMARCC1, DVL2, BEX1, BCL11A, LIN7A,
NAALAD2, MLLT3, CNNM1, DSG2, FBN2, WNK3, DSC2, ZNF738, SEPTIN7, PCYT1B, ISL1, SLC25A6, TDRP, DRC11, ZNF334, PLEKHA8, PBX2, CBX2, SLC36A4, CMTM3, MYCN, PRXL2B, PLAG1, MAGED2, ARID3A,
PKP2, LDHB, NXPH2, IGF2BP3, VGLL4, MEIS3P2, TUSC3, ALDH7A1, SPRING1, FAM241B, ZBBX, PLSCR5, FBXO17, TRPC1, ATXN7L3B, SGPL1, CDH2, SHC2, CBL, PHF21B, CSRP2, INPP5F, TMEM185A, PTPN13, LRRC1,
HDAC2, KCTD15, PARD6G, MGAT3, MTA3, RNF2, RGL1, TMEM200B, SPINDOC, ZNF280B, TSPYL3, LLGL1, GLI3, OPRL1, DCAKD, RTL5, B4GALNT4, NHSL3, SALL1, CACNB3, SLC22A17, ADGRG6, NRSN2, EPB41L3, PJA1,
F7, CNTN5, MSANTD3-TMEFF1, COL4A6, PCDHB2, CMTM4, MARK1, CBX4, RBM15B, RBPMS, NUDT11, ELAVL1, SIX5, TEAD2, RUNX1T1, NID2, SMIM1, ETV1, BEX2, KCNIP4, E2F5, SPMAP2L, NAP1L3, SLC35D2, SPIN1,
MATN2, NME4, KDM5B, GPRASP2, FGF10, LRRC4C, PRMT6, TMEFF1, ASIC1, LEF1, CHMP4C, ZC2HC1A, CPSF1, ABI2, DMRTC1B, HACD3, FRMD4B, MAP9, GOLGA7, INTS6L, CADPS, STARD3NL, EPHB2, HIP1, EFNB3,
EBF4, PLD3, SCML2, VPS35, LMO4, DNMT3B, NEK3, UGT3A2, HNRNPUL1, LAPTM4B, SDK1, RHPN2, CCDC102A, FZD3, GNAS, MACROH2A1, AP3M1, USP11, COL4A5, KIRREL2, CALY, EFNA4, SLC38A1, PERP, CGNL1,
UNC5C, N4BP2, CDK14, GPR143, GATA4, LIN9, NAT14, NEBL, USP6NL, GPR37, NHSL1, EDNRA, SEMA5A, ZNF48, ZNF503, PRKCZ, KIF26B, PRICKLE1, ADGRL3, HAPLN4, CPXM1, SRSF12, GDF11, ZNF608
